# adult heart development

Organism: Mus musculus
Source: Gene Ontology annotations
Aspect: biological process
Evidence codes: IBA biological aspect of ancestor; IEA electronic annotation; IEP expression pattern; IGI genetic interaction; IMP mutant phenotype; ISO sequence orthology

The process whose specific outcome is the progression of the adult heart over time, from its formation to the mature structure.

Genes annotated directly (18):
- Ttn (titin): acts upstream of or within, IMP (results in development of heart) PMID:16702235
- Hand2 (heart and neural crest derivatives expressed 2): acts upstream of or within, IMP (results in development of heart) PMID:9171826 | involved in, IEA
- Adra1b (adrenergic receptor, alpha 1b): acts upstream of or within, IGI with Adra1a (results in development of heart) PMID:12782680 | involved in, IEA
- Mnat1 (menage a trois 1): acts upstream of or within, IMP (results in development of heart) PMID:17276355
- Chd7 (chromodomain helicase DNA binding protein 7): acts upstream of or within, IMP (results in development of interventricular septum) PMID:16207732
- Abcb1a (ATP-binding cassette, sub-family B member 1A): acts upstream of or within, IGI with Abcb1b PMID:18787193
- Adra1a (adrenergic receptor, alpha 1a): acts upstream of or within, IGI with Adra1b (results in development of heart) PMID:12782680 | involved in, IEA
- Asxl2 (ASXL transcriptional regulator 2): acts upstream of or within, IMP (results in development of heart ventricle) PMID:23046516
- Bmp10 (bone morphogenetic protein 10): involved in, IMP PMID:16798733
- Myh10 (myosin, heavy polypeptide 10, non-muscle): acts upstream of or within, IMP (results in development of heart) PMID:10712438; IMP (results in development of heart) PMID:12893741; IMP (results in development of left ventricle cardiac muscle) PMID:12893741; IMP (results in development of heart) PMID:9356462
- Abcb1b (ATP-binding cassette, sub-family B member 1B): acts upstream of or within, IGI with Abcb1a PMID:18787193
- Tcap (titin-cap): involved in, IEP PMID:9817758; IEA; ISO
- Slc22a5 (solute carrier family 22 (organic cation transporter), member 5): acts upstream of or within, IMP (results in development of heart ventricle) PMID:9140816
- Myh6 (myosin, heavy polypeptide 6, cardiac muscle, alpha): acts upstream of or within, IMP (results in development of cardiac muscle tissue) PMID:10066683; IMP (results in development of cardiac muscle tissue) PMID:15001446; IMP (results in development of heart left ventricle) PMID:16983074; IMP (results in development of heart) PMID:8878443; 2 more | involved in, IEA; ISO
- Aplnr (apelin receptor): involved in, IMP PMID:28663440
- Nkx2-5 (NK2 homeobox 5): acts upstream of or within, IMP (results in development of heart) PMID:7628699 | involved in, IEA; ISO
- Gja1 (gap junction protein, alpha 1): acts upstream of or within, IMP (results in development of heart) PMID:9486664
- Myh7 (myosin, heavy polypeptide 7, cardiac muscle, beta): involved in, IBA; IEA; ISO

Identifier: GO:0007512
Parent terms: is a heart development
